Organism: Mus musculus
Source: miEAA, GO Annotations indirect mature

microRNAs (1):
- mmu-miR-297a-5p

microRNA set: protein localization to ciliary membrane (GO:1903441)
